PD004821
Homo sapiens, Probes & Drugs

Targets (4):
- CDK1 (cyclin dependent kinase 1): biochemical pActivity 4.55
- AURKB (aurora kinase B): biochemical pActivity 5.19
- CDK2 (cyclin dependent kinase 2): biochemical pActivity 4.57
- AURKA (aurora kinase A): inhibitor; biochemical pActivity 6.04
